Organism: Homo sapiens
Source: miEAA, miRTarBase mature

microRNAs (47):
hsa-miR-101-3p hsa-miR-106b-5p hsa-miR-1343-5p hsa-miR-144-3p hsa-miR-145-5p hsa-miR-155-5p hsa-miR-17-5p hsa-miR-186-5p hsa-miR-20a-5p hsa-miR-20b-5p hsa-miR-2681-3p hsa-miR-2681-5p hsa-miR-27a-3p hsa-miR-27b-3p hsa-miR-3133 hsa-miR-3194-5p hsa-miR-3675-5p hsa-miR-379-3p hsa-miR-3927-5p hsa-miR-3945 hsa-miR-411-3p hsa-miR-421 hsa-miR-4300 hsa-miR-4310 hsa-miR-4487
hsa-miR-4709-5p hsa-miR-4744 hsa-miR-484 hsa-miR-486-3p hsa-miR-513a-5p hsa-miR-519d-3p hsa-miR-545-5p hsa-miR-5591-5p hsa-miR-5681a hsa-miR-576-3p hsa-miR-582-5p hsa-miR-622 hsa-miR-652-3p hsa-miR-6726-5p hsa-miR-6849-3p hsa-miR-6858-3p hsa-miR-7151-5p hsa-miR-7157-5p hsa-miR-920 hsa-miR-93-5p hsa-miR-939-5p hsa-miR-96-3p

microRNA set: AP1G1
